Phenotype: calcified muscle
Species: Mus musculus
Database: Mouse Genome Informatics, Mammalian Phenotype annotations of single-gene genotypes
Description: pathologic deposition of calcium salts in muscle
Identifier: MP:0003199
Synonyms: muscle calcification
Parent terms: is a abnormal muscle morphology

Genes whose perturbation gives this phenotype (10):
- Large1 (LARGE xylosyl- and glucuronyltransferase 1): Large1<myd>/Large1<myd>; Large1<myd>/Large1<myd> PMID:7602333
- Kl (klotho): Kl<kl>/Kl<kl> PMID:9363890
- Ahsg (alpha-2-HS-glycoprotein): Ahsg<tm1Mbl>/Ahsg<tm1Mbl> PMID:9395485
- Cebpb (CCAAT/enhancer binding protein beta): Cebpb<tm3Nerl>/Cebpb<tm3Nerl> PMID:19805133
- Galnt3 (polypeptide N-acetylgalactosaminyltransferase 3): Galnt3<tcal>/Galnt3<tcal> PMID:22912827
- Sgca (sarcoglycan, alpha (dystrophin-associated glycoprotein)): Sgca<tm1Kcam>/Sgca<tm1Kcam> PMID:9744877; Sgca<tm2Kcam>/Sgca<tm2Kcam> PMID:18252746
- Dmd (dystrophin, muscular dystrophy): Dmd<mdx>/Dmd<mdx> PMID:26566673; Dmd<em1Wehi>/Y PMID:38602028
- Sgcb (sarcoglycan, beta (dystrophin-associated glycoprotein)): Sgcb<tm1Kcam>/Sgcb<tm1Kcam> PMID:10678176
- Casr (calcium-sensing receptor): Casr<Nuf>/Casr<Nuf> PMID:15347804
- can (cartilage anomaly): can/can PMID:5548212
